# Macrophage, Skin, Melanoma

Organism: Homo sapiens
Source: CellMarker 2.0
Tissue: Skin
Condition: Melanoma

Marker genes (10):
- CD14 (CD14 molecule): experiment (PMID 34001664)
- CD163 (CD163 molecule): experiment (PMID 32057296, 33424867, 33542239)
- CD274 (CD274 molecule): reported as PD-L1; experiment (PMID 32284588)
- CD68 (CD68 molecule): experiment (PMID 31948941, 32057296)
- FCER1G (Fc epsilon receptor Ig): experiment (PMID 34001664)
- HLA-DR: experiment (PMID 32057296)
- Lysozyme: experiment (PMID 32057296)
- LYZ (lysozyme): experiment (PMID 31801909, 34001664)
- SIGLEC1 (sialic acid binding Ig like lectin 1): experiment (PMID 33542239)
- VCAN (versican): experiment (PMID 33542239, 34001664)

Cell Ontology: CL:0000235
Papers: Discovery of specialized NK cell populations infiltrating human melanoma metastases. JCI insight 2019 (PMID 31801909) | Linking transcriptomic and imaging data defines features of a favorable tumor immune microenvironment (TIME) and identifies a combination biomarker for primary melanoma. Cancer research 2020 (PMID 31948941) | Functional heterogeneity of lymphocytic patterns in primary melanoma dissected through single-cell multiplexing. eLife 2020 (PMID 32057296) | Multimodel preclinical platform predicts clinical response of melanoma to immunotherapy. Nature medicine 2020 (PMID 32284588) | Integrated Analysis of the ETS Family in Melanoma Reveals a Regulatory Role of ETV7 in the Immune Microenvironment. Frontiers in immunology 2021 (PMID 33424867) | Ratio of the interferon-γ signature to the immunosuppression signature predicts anti-PD-1 therapy response in melanoma. NPJ genomic medicine 2021 (PMID 33542239) | Detection of differentially abundant cell subpopulations in scRNA-seq data. Proceedings of the National Academy of Sciences of the United States of America 2021 (PMID 34001664)
